Gene set: regulation of secretion
Species: Homo sapiens
Database: Harmonizome dataset GO Biological Process Annotations 2023
Description: Any process that modulates the frequency, rate or extent of the controlled release of a substance from a cell or a tissue. (Gene Ontology, GO_0051046)
Link: http://amigo.geneontology.org/amigo/term/GO_0051046
Set type: biological process
Association: gene-biological process associations from curated gene annotations
Measurement: association by literature curation

Genes (17):
ACSL3, NRG1, KCNQ1, MYO6, SCIN, SGK1, ERBB3, OPRK1, EGF, PTPRN, OAS2, FGF10, POFUT2, LACRT, GPLD1, CES1, PTPRN2
